Relations of Homo sapiens LAPTM4B in MSigDB transcription factor motif sets, through Pathway Commons

LAPTM4B has its expression controlled by EN1; LEF1; STAT5A; STAT5B.